WAY-346890
Homo sapiens, Probes & Drugs

Targets (7):
- NPC1 (NPC intracellular cholesterol transporter 1): biochemical pActivity 5.45
- MAPT (microtubule associated protein tau): biochemical pActivity 5.6
- ALDH1A1 (aldehyde dehydrogenase 1 family member A1): biochemical pActivity 4.4
- RAB9A (RAB9A, member RAS oncogene family): biochemical pActivity 5.65
- FTL (ferritin light chain): biochemical pActivity 4.75
- RORC (RAR related orphan receptor C): biochemical pActivity 7.05
- HSD17B10 (hydroxysteroid 17-beta dehydrogenase 10): biochemical pActivity 4.9
